GO term: perisynaptic space
Species: Homo sapiens
Database: Gene Ontology annotations
Description: The extracellular region immediately adjacent to to a synapse.
Identifier: GO:0099544
Synonyms: extrasynaptic space
Parent terms: is a cellular anatomical structure; part of extracellular region
Aspect: cellular component
Evidence codes: ISS sequence or structural similarity

Genes annotated directly (1):
- SLC1A1 (solute carrier family 1 member 1): located in, ISS (part of CA1 field of hippocampus)
